# regulation of nodal signaling pathway (GO:1900107)

Organism: Mus musculus
Source: miEAA, GO Annotations indirect mature

microRNAs (1):
mmu-miR-758-3p
